# 11861364-Table1a

Organism: Homo sapiens
Source: Harmonizome dataset GeneSigDB Published Gene Signatures
Set type: PubMedID
Association: gene-PubMedID associations by PubMedID of publication reporting gene signature
Measurement: association by data aggregation

Genes (33):
- KRT8 (keratin 8)
- IFI27 (interferon alpha inducible protein 27)
- KRT19 (keratin 19)
- TIMP3 (TIMP metallopeptidase inhibitor 3)
- C3 (complement C3)
- SCG5 (secretogranin V)
- H2BC11 (H2B clustered histone 11)
- ANXA3 (annexin A3)
- COX7A1 (cytochrome c oxidase subunit 7A1)
- PF4V1 (platelet factor 4 variant 1)
- MMP3 (matrix metallopeptidase 3)
- AQP1 (aquaporin 1 (Colton blood group))
- MFAP5 (microfibril associated protein 5)
- ASAH1 (N-acylsphingosine amidohydrolase 1)
- LGMN (legumain)
- ALDH1A3 (aldehyde dehydrogenase 1 family member A3)
- SRGN (serglycin)
- STAT1 (signal transducer and activator of transcription 1)
- LAMC2 (laminin subunit gamma 2)
- CHI3L1 (chitinase 3 like 1)
- TNFSF4 (TNF superfamily member 4)
- PAPPA (pappalysin 1)
- H2AC20 (H2A clustered histone 20)
- MYH3 (myosin heavy chain 3)
- ANXA8L1 (annexin A8 like 1)
- H19 (H19 imprinted maternally expressed transcript)
- CCND2 (cyclin D2)
- OLR1 (oxidized low density lipoprotein receptor 1)
- KRT7 (keratin 7)
- H2AC6 (H2A clustered histone 6)
- SAA1 (serum amyloid A1)
- MAGEA4 (MAGE family member A4)
- KRT17 (keratin 17)

Study: PMID:11861364
Link: http://genesigdb.org/genesigdb/signaturedetail.jsp?signatureId=11861364-Table1a
